Organism: Mus musculus
Source: MSigDB 2026.2.Mm, Mammalian Phenotype Ontology

Members (31):
- Kalrn (kalirin, RhoGEF kinase)
- Tuba1a (tubulin, alpha 1A)
- Epg5 (ectopic P-granules 5 autophagy tethering factor)
- Olig1 (oligodendrocyte transcription factor 1)
- Pcmt1 (protein-L-isoaspartate (D-aspartate) O-methyltransferase 1)
- Clcn7 (chloride channel, voltage-sensitive 7)
- Fgf2 (fibroblast growth factor 2)
- Mapk8ip3 (mitogen-activated protein kinase 8 interacting protein 3)
- Abl2 (ABL proto-oncogene 2, non-receptor tyrosine kinase)
- Pten (phosphatase and tensin homolog)
- Otc (ornithine transcarbamylase)
- Gm2a (GM2 ganglioside activator protein)
- Ptpra (protein tyrosine phosphatase receptor type A)
- Abi2 (abl interactor 2)
- Kif14 (kinesin family member 14)
- Clcn3 (chloride channel, voltage-sensitive 3)
- Dyrk1a (dual-specificity tyrosine phosphorylation regulated kinase 1a)
- Zbtb20 (zinc finger and BTB domain containing 20)
- Atp6v0a1 (ATPase, H+ transporting, lysosomal V0 subunit A1)
- Kat6b (K(lysine) acetyltransferase 6B)
- Braf (B-Raf proto-oncogene, serine/threonine kinase)
- Cdk5r1 (cyclin dependent kinase 5, regulatory subunit 1)
- Vcp (valosin containing protein)
- Chl1 (cell adhesion molecule L1-like)
- Sema3a (sema domain, immunoglobulin domain (Ig), short basic domain, secreted, (semaphorin) 3A)
- Cntn6 (contactin 6)
- Chrna7 (cholinergic receptor, nicotinic, alpha polypeptide 7)
- Manba (mannosidase, beta A, lysosomal)
- Jam3 (junction adhesion molecule 3)
- Dnajc30 (DnaJ heat shock protein family (Hsp40) member C30)
- Foxg1 (forkhead box G1)

Gene set: MP_ABNORMAL_CEREBRAL_CORTEX_PYRAMIDAL_CELL_MORPHOLOGY
any structural anomaly of the projection neurons in the pyramidal cell layer of the cerebral cortex
Exact source: MP:0009969
